Curated Gene Ontology annotations of one organism
Evidence codes: ISS sequence or structural similarity

bicellular tight junction (cellular component, GO:0005923)
- W5N9M3 (Actinin, alpha 1): located in, ISS
- W5N9M1 (Actinin, alpha 1): located in, ISS

cell body (cellular component, GO:0044297)
- W5NEI1 (Actin alpha 1, skeletal muscle b): located in, ISS (part of mesenchymal stem cell)
- W5N2W6 (Actin, alpha, cardiac muscle 2): located in, ISS (part of mesenchymal stem cell)
- W5MG06 (Actin alpha 2, smooth muscle): located in, ISS (part of mesenchymal stem cell)

cell leading edge (cellular component, GO:0031252)
- W5N9M3: located in, ISS
- W5N9M1: located in, ISS

cytoplasm (cellular component, GO:0005737)
- W5NEI1: located in, ISS (part of mesenchymal stem cell)
- W5NHZ0 (Histidine kinase/HSP90-like ATPase domain-containing protein): located in, ISS (part of liver)
- W5N9Z1 (Eukaryotic translation initiation factor 2 subunit 1): located in, ISS
- W5N2W6: located in, ISS (part of mesenchymal stem cell)
- W5MG06: located in, ISS (part of mesenchymal stem cell)

cytoskeleton (cellular component, GO:0005856)
- W5MB87 (Beta-actin): located in, ISS

dense body (cellular component, GO:0097433)
- W5N9M3: located in, ISS
- W5N9M1: located in, ISS
- W5MB87: located in, ISS

filopodium (cellular component, GO:0030175)
- W5NEI1: located in, ISS (part of mesenchymal stem cell)
- W5N2W6: located in, ISS (part of mesenchymal stem cell)
- W5MG06: located in, ISS (part of mesenchymal stem cell)

focal adhesion (cellular component, GO:0005925)
- W5N9M3: located in, ISS
- W5N9M1: located in, ISS
- W5MB87: located in, ISS

inner dense plaque of desmosome (cellular component, GO:0090637)
- W5N9M3: located in, ISS
- W5N9M1: located in, ISS

lamellipodium (cellular component, GO:0030027)
- W5NEI1: located in, ISS (part of mesenchymal stem cell)
- W5N9M3: located in, ISS
- W5N9M1: located in, ISS
- W5N2W6: located in, ISS (part of mesenchymal stem cell)
- W5MG06: located in, ISS (part of mesenchymal stem cell)

lateral plasma membrane (cellular component, GO:0016328)
- W5N9M3: located in, ISS
- W5N9M1: located in, ISS

membrane (cellular component, GO:0016020)
- W5MH67 (Guanine nucleotide-binding protein subunit alpha): located in, ISS (part of retina; part of pineal body)
- W5MUJ9 (Guanine nucleotide-binding protein subunit alpha): located in, ISS (part of retina; part of pineal body)
- W5MYF5 (Guanine nucleotide binding protein (G protein), alpha transducing activity polypeptide 1): located in, ISS (part of pinealocyte; part of pineal body)

mitochondrial inner membrane (cellular component, GO:0005743)
- mt-co2 (Cytochrome c oxidase subunit 2): located in, ISS
- mt-cyb (Cytochrome b): located in, ISS
- mt-co1 (Cytochrome c oxidase subunit 1): located in, ISS

nucleus (cellular component, GO:0005634)
- W5NHZ0: located in, ISS (part of liver)
- W5NG93 (Nuclear respiratory factor 1 NLS/DNA-binding dimerisation domain-containing protein): located in, ISS

outer dense plaque of desmosome (cellular component, GO:0090636)
- W5N9M3: located in, ISS
- W5N9M1: located in, ISS

photoreceptor outer segment (cellular component, GO:0001750)
- W5MH67: located in, ISS (part of retina)
- W5MUJ9: located in, ISS (part of retina)

plasma membrane (cellular component, GO:0005886)
- W5MB87: located in, ISS

respiratory chain complex IV (cellular component, GO:0045277)
- mt-co2: part of, ISS
- mt-co1: part of, ISS

sarcolemma (cellular component, GO:0042383)
- W5N9M3: located in, ISS
- W5N9M1: located in, ISS

smooth muscle dense body (cellular component, GO:0030486)
- W5N9M3: located in, ISS
- W5N9M1: located in, ISS

stress fiber (cellular component, GO:0001725)
- W5N9M3: located in, ISS
- W5N9M1: located in, ISS

terminal web (cellular component, GO:1990357)
- W5N9M3: located in, ISS
- W5N9M1: located in, ISS

zonula adherens (cellular component, GO:0005915)
- W5N9M3: located in, ISS
- W5N9M1: located in, ISS

G protein-coupled acetylcholine receptor signaling pathway (biological process, GO:0007213)
- W5MH67: involved in, ISS (occurs in pinealocyte)
- W5MUJ9: involved in, ISS (occurs in pinealocyte)

entrainment of circadian clock (biological process, GO:0009649)
- W5MH67: involved in, ISS (occurs in pinealocyte)
- W5MUJ9: involved in, ISS (occurs in pinealocyte)

mRNA stabilization (biological process, GO:0048255)
- W5NEM4 (Glucagon / GIP / secretin / VIP family domain-containing protein): involved in, ISS
- W5NEM7 (Glucagon / GIP / secretin / VIP family domain-containing protein): involved in, ISS

mesenchyme migration (biological process, GO:0090131)
- W5NEI1: involved in, ISS
- W5N2W6: involved in, ISS
- W5MG06: involved in, ISS

phototransduction, visible light (biological process, GO:0007603)
- W5MH67: involved in, ISS (occurs in pinealocyte)
- W5MUJ9: involved in, ISS (occurs in pinealocyte)

positive regulation of gene expression (biological process, GO:0010628)
- W5NEI1: involved in, ISS (has input UniProtKB:E1C3A6)
- W5N2W6: involved in, ISS (has input UniProtKB:E1C3A6)
- W5MG06: involved in, ISS (has input UniProtKB:E1C3A6)

prolactin secretion (biological process, GO:0070459)
- W5NEM4: involved in, ISS
- W5NEM7: involved in, ISS

protein sumoylation (biological process, GO:0016925)
- W5MVX5 (Small ubiquitin-related modifier): involved in, ISS

response to cold (biological process, GO:0009409)
- W5M8K0 (60 kDa heat shock protein, mitochondrial): involved in, ISS

response to estrogen (biological process, GO:0043627)
- W5NHZ0: involved in, ISS (occurs in liver)

response to light stimulus (biological process, GO:0009416)
- W5MYF5: involved in, ISS (part of pinealocyte; part of pineal body)

sarcomere organization (biological process, GO:0045214)
- W5N9M3: involved in, ISS (occurs in skeletal muscle myoblast)
- W5N9M1: involved in, ISS (occurs in skeletal muscle myoblast)

skeletal muscle fiber development (biological process, GO:0048741)
- W5N9M3: involved in, ISS (occurs in skeletal muscle myoblast)
- W5N9M1: involved in, ISS (occurs in skeletal muscle myoblast)

skeletal muscle satellite cell migration (biological process, GO:1902766)
- W5NAW2 (Ras homolog family member A): involved in, ISS
- W5NAF1 (Ras homolog family member C): involved in, ISS
- W5MW37 (Ras homolog family member C): involved in, ISS
- W5MW29 (Ras homolog family member C): involved in, ISS

wound healing, spreading of cells (biological process, GO:0044319)
- W5NAW2: involved in, ISS
- W5NAF1: involved in, ISS
- W5MW37: involved in, ISS
- W5MW29: involved in, ISS

RNA polymerase II cis-regulatory region sequence-specific DNA binding (molecular function, GO:0000978)
- W5NG93: enables, ISS

alpha-actinin binding (molecular function, GO:0051393)
- W5N9M3: enables, ISS
- W5N9M1: enables, ISS

calcium ion binding (molecular function, GO:0005509)
- W5NEP7 (Troponin C, slow skeletal and cardiac muscles): enables, ISS
- W5N8Q1 (Troponin C, slow skeletal and cardiac muscles): enables, ISS

cytochrome-c oxidase activity (molecular function, GO:0004129)
- mt-co2: enables, ISS
- mt-co1: enables, ISS

protein homodimerization activity (molecular function, GO:0042803)
- W5NG93: enables, ISS
- W5N9M3: enables, ISS
- W5N9M1: enables, ISS

transcription corepressor activity (molecular function, GO:0003714)
- W5N2G9 (Histone deacetylase 3): enables, ISS

vinculin binding (molecular function, GO:0017166)
- W5N9M3: enables, ISS
- W5N9M1: enables, ISS

Organism: Lepisosteus oculatus
